Mesangial Cells
Mus musculus, miEAA, miRWalk Organs mature

microRNAs (4):
- mmu-miR-192-5p
- mmu-miR-215-5p
- mmu-miR-216a-5p
- mmu-miR-217-5p
